Compound: SB-710363
Species: Homo sapiens
Database: Probes & Drugs

Targets (15):
- FLT3 (fms related receptor tyrosine kinase 3): inhibitor; biochemical pActivity 5.81
- CSNK2A3 (casein kinase 2 alpha 3): inhibitor; biochemical pActivity 5.63
- CSNK2A1 (casein kinase 2 alpha 1): inhibitor; biochemical pActivity 5.63
- NLK (nemo like kinase): inhibitor; biochemical pActivity 5.84
- CDK9 (cyclin dependent kinase 9): inhibitor; biochemical pActivity 5.64
- ERBB3 (erb-b2 receptor tyrosine kinase 3): inhibitor; biochemical pActivity 5.77
- ACVR1 (activin A receptor type 1): inhibitor; biochemical pActivity 5.92
- TNIK (TRAF2 and NCK interacting kinase): inhibitor; biochemical pActivity 5.79
- CDK2 (cyclin dependent kinase 2): biochemical pActivity 7.89
- TAOK1 (TAO kinase 1): inhibitor; biochemical pActivity 5.95
- GSK3B (glycogen synthase kinase 3 beta): inhibitor; biochemical pActivity 6.83
- CAMK1G (calcium/calmodulin dependent protein kinase IG): inhibitor; biochemical pActivity 5.95
- CSNK2A2 (casein kinase 2 alpha 2): inhibitor; biochemical pActivity 5.9
- GSK3A (glycogen synthase kinase 3 alpha): inhibitor; biochemical pActivity 7.21
- PIM2 (Pim-2 proto-oncogene, serine/threonine kinase): inhibitor; biochemical pActivity 5.88
